Sec62/Sec63 complex (GO:0031207)
Mus musculus, miEAA, GO Annotations indirect mature

microRNAs (3):
mmu-miR-301b-3p mmu-miR-26a-5p mmu-miR-425-5p
